microRNA set: TBC1D3C
Species: Homo sapiens
Database: miEAA, miRTarBase mature

microRNAs (1):
hsa-miR-218-5p
